Organism: Homo sapiens
Source: Harmonizome dataset HMDB Metabolites of Enzymes
Set type: metabolite
Association: protein-metabolite associations by manual literature curation
Measurement: association by literature curation

Genes (34):
- APOA1 (apolipoprotein A1)
- APOA4 (apolipoprotein A4)
- APOA5 (apolipoprotein A5)
- APOB (apolipoprotein B)
- APOC3 (apolipoprotein C3)
- APOE (apolipoprotein E)
- CD36 (CD36 molecule (CD36 blood group))
- CEL (carboxyl ester lipase)
- CES1 (carboxylesterase 1)
- CETP (cholesteryl ester transfer protein)
- CPT1A (carnitine palmitoyltransferase 1A)
- CPT1B (carnitine palmitoyltransferase 1B)
- CPT2 (carnitine palmitoyltransferase 2)
- DGAT1 (diacylglycerol O-acyltransferase 1)
- DGAT2 (diacylglycerol O-acyltransferase 2)
- LIPA (lipase A, lysosomal acid type)
- LIPC (lipase C, hepatic type)
- LIPE (lipase E, hormone sensitive type)
- LIPF (lipase F, gastric type)
- LIPG (lipase G, endothelial type)
- LPL (lipoprotein lipase)
- MGLL (monoglyceride lipase)
- MOGAT1 (monoacylglycerol O-acyltransferase 1)
- MOGAT2 (monoacylglycerol O-acyltransferase 2)
- MOGAT3 (monoacylglycerol O-acyltransferase 3)
- MTTP (microsomal triglyceride transfer protein)
- P4HB (prolyl 4-hydroxylase subunit beta)
- PLB1 (phospholipase B1)
- PNLIP (pancreatic lipase)
- PNLIPRP1 (pancreatic lipase related protein 1)
- PNLIPRP2 (pancreatic lipase related protein 2 (gene/pseudogene))
- PNPLA3 (patatin like domain 3, 1-acylglycerol-3-phosphate O-acyltransferase)
- PNPLA4 (patatin like domain 4, phospholipase and triacylglycerol lipase)
- SLC27A1 (solute carrier family 27 member 1)

Gene list: TG(24:1(15Z)/22:5(4Z,7Z,10Z,13Z,16Z)/20:5(5Z,8Z,11Z,14Z,17Z))
Link: http://www.hmdb.ca/metabolites/HMDB52281
